# Granulocyte-monocyte progenitor cell(GMP), Bone marrow

Organism: Homo sapiens
Source: CellMarker 2.0
Tissue: Bone marrow
Condition: normal

Marker genes (2):
- AZU1 (azurocidin 1): experiment (PMID 34349096)
- MPO (myeloperoxidase): experiment (PMID 34349096)

Papers: Dysregulated hematopoiesis in bone marrow marks severe COVID-59. Cell discovery 2021 (PMID 34349096)
